regulation of rRNA processing
Rattus norvegicus, Gene Ontology annotations

Any process that modulates the frequency, rate or extent of rRNA processing.

Identifier: GO:2000232
Parent terms: is a regulation of gene expression; is a regulation of RNA metabolic process
Regulates: regulates rRNA processing
Child terms with annotated genes: negative regulation of rRNA processing (1); positive regulation of rRNA processing (10)
Aspect: biological process
Evidence codes: IDA direct assay; IEA electronic annotation; ISO sequence orthology; ISS sequence or structural similarity

Genes annotated directly (4):
- Mettl18 (methyltransferase 18, RPL3 N3(tau)-histidine): involved in, ISS; ISO
- Nucleolin (nucleolin multifunctional protein): involved in, IDA PMID:2049089
- Usp36 (ubiquitin specific peptidase 36): involved in, IEA; ISO
- Ythdf2 (YTH N6-methyladenosine RNA binding protein F2): involved in, IEA; ISO

Further genes annotated to more specific terms (11):
Bud23, Dimt1, Heatr1, Kat2b, Riok1, Riok2, Sirt7, Trmt112, Utp15, Wdr43, Wdr75
